# Defense Response to Fungus (GO:0050832)

Organism: Homo sapiens
Source: Enrichr library GO Biological Process 2026
Set type: genes annotated to a Gene Ontology biological process
Resource: http://www.geneontology.org/

Genes (46):
FAM3A, CALCA, CLEC4C, CAMP, DEFB4A, DEFB114, CLEC6A, VIP, ELANE, GAPDH, ADM, S100A12, CLEC7A, CLEC4A, LEAP2, CLEC4D, S100A8, RNASE7, NLRP10, ANG, BCL10, RNASE8, CX3CR1, NPY, TSLP,
LTF, TAC1, S100A9, DEFB106A, MPO, GPR15LG, PLCG2, DEFA4, APP, HRG, IL36RN, ZBP1, CARD9, ARG1, DCD, HTN3, HAMP, DEFB119, CLEC4E, DEFB136, RARRES2
